# SC 19220

Organism: Homo sapiens
Source: Probes & Drugs

Targets (15):
- ALDH1A1 (aldehyde dehydrogenase 1 family member A1): biochemical pActivity 4.35
- ALOX15 (arachidonate 15-lipoxygenase): biochemical pActivity 5.3
- CHRM1 (cholinergic receptor muscarinic 1): biochemical pActivity 6.0
- CYP1A2 (cytochrome P450 family 1 subfamily A member 2): biochemical pActivity 4.5
- CYP2C19 (cytochrome P450 family 2 subfamily C member 19): biochemical pActivity 5.3
- CYP2D6 (cytochrome P450 family 2 subfamily D member 6 (gene/pseudogene)): biochemical pActivity 5.2
- CYP3A4 (cytochrome P450 family 3 subfamily A member 4): biochemical pActivity 4.8
- KMT2A (lysine methyltransferase 2A): biochemical pActivity 4.4
- MAPT (microtubule associated protein tau): biochemical pActivity 6.8
- MEN1 (menin 1): biochemical pActivity 4.4
- NFO: biochemical pActivity 4.95
- PMP22 (peripheral myelin protein 22): biochemical pActivity 5.97
- PTGER1 (prostaglandin E receptor 1): antagonist; biochemical pActivity 4.5
- PTGER3 (prostaglandin E receptor 3): biochemical pActivity 5.52
- THPO (thrombopoietin): biochemical pActivity 5.2
